Organism: Mus musculus
Source: miEAA, GO Annotations indirect mature

microRNAs (66):
mmu-miR-30a-5p, mmu-miR-1964-5p, mmu-miR-669m-3p, mmu-miR-511-3p, mmu-miR-743a-3p, mmu-miR-466e-5p, mmu-miR-155-5p, mmu-miR-30e-5p, mmu-miR-466l-5p, mmu-miR-467g, mmu-miR-466b-3p, mmu-miR-669m-5p, mmu-miR-1199-5p, mmu-miR-466m-3p, mmu-miR-297b-3p, mmu-miR-19b-3p, mmu-miR-653-5p, mmu-miR-466k, mmu-miR-542-3p, mmu-miR-466j, mmu-miR-3969, mmu-miR-210-3p, mmu-miR-1b-5p, mmu-miR-466p-5p, mmu-miR-466a-5p,
mmu-miR-466n-5p, mmu-miR-466o-3p, mmu-miR-297a-5p, mmu-miR-466m-5p, mmu-miR-297b-5p, mmu-miR-377-3p, mmu-miR-425-5p, mmu-miR-466c-3p, mmu-miR-297c-5p, mmu-miR-487b-3p, mmu-miR-5098, mmu-miR-20a-5p, mmu-miR-20b-5p, mmu-miR-27a-3p, mmu-miR-466h-5p, mmu-miR-466i-5p, mmu-miR-142a-5p, mmu-miR-3100-3p, mmu-miR-1198-5p, mmu-miR-466d-5p, mmu-miR-466a-3p, mmu-miR-9-5p, mmu-miR-466p-3p, mmu-miR-106b-5p, mmu-miR-466e-3p,
mmu-miR-93-5p, mmu-miR-694, mmu-miR-466d-3p, mmu-miR-149-5p, mmu-miR-743b-3p, mmu-miR-5101, mmu-miR-466n-3p, mmu-miR-204-5p, mmu-miR-7b-5p, mmu-miR-106a-5p, mmu-miR-331-5p, mmu-miR-211-5p, mmu-miR-17-5p, mmu-miR-7a-5p, mmu-miR-1187, mmu-miR-1894-5p

microRNA set: positive regulation of interleukin-4 production (GO:0032753)
